Regulator: mmu-miR-96-5p
Species: Mus musculus
Database: RegNetwork

Targets (992):
2610528J11Rik, 3110021A11Rik, 6820408C15Rik, Aatk, Abat, Abca1, Abca2, Acvr1, Acvr2a, Adam19, Adam22, Adam23, Adcy6, Add3, Adgra2, Adgrb3, Adgrg5, Adgrl1, Adgrl2, Adgrl3, Aebp2, Aff4, Agbl5, Ago1, Ahcyl1,
Ahnak, Ahr, Ahsg, Aifm3, Ajap1, Aldh1a2, Alg13, Alk, Alox5ap, Amotl2, Ankib1, Ankrd27, Ankrd29, Ankrd44, Anxa11, Anxa3, Ap1s3, Ap2b1, Appl1, Aqp5, Arcn1, Arel1, Arf4, Arhgap17, Arhgap24,
Arhgef12, Arhgef3, Arhgef7, Arid4a, Arl4c, Armcx6, Arpc5l, Arpp19, Arrdc3, Arsj, As3mt, Ash1l, Astn1, Atat1, Atg16l1, Atg9a, Atoh8, Atp6v0a2, Atp8a1, Atxn3, Avil, AW555464, Azin1, B3gnt2, B4galnt1,
Bace2, Bach2, Basp1, Baz1b, Bbs9, BC013529, BC017612, BC017647, BC032203, Bcat2, Bcl2, Bcl2l13, Bcl9l, Bicd2, Bmp2k, Bod1l, Braf, Brinp2, Brms1l, Brpf3, Brwd1, Bsdc1, Btbd3, C77370, Ca1,
Cables1, Cabp1, Cacna1c, Cacna1s, Cacna2d1, Cacna2d2, Cacnb4, Cacng5, Cadm1, Cadm2, Camk2n1, Camsap2, Camta1, Cand2, Capn13, Capn5, Capns1, Casp2, Cav1, Cbln4, Cbx5, Cbx6, Ccdc169, Ccdc28a, Ccdc80,
Ccdc92, Ccnd2, Ccng2, Ccnj, Ccny, Cd164, Cd248, Cd2ap, Cdc23, Cdc27, Cdc37, Cdc42, Cdc42bpa, Cdc42bpb, Cdc42bpg, Cdc42se1, Cdh20, Cdh4, Cdk5r2, Cdv3, Celf1, Celf2, Celf6, Celsr1, Celsr2,
Celsr3, Cep128, Cep170, Cers2, Chmp2b, Chrna6, Chst1, Chst10, Clec9a, Clic5, Clock, Clptm1l, Clvs1, Clvs2, Cnn3, Cnnm3, Cnot6l, Cnot9, Cobl, Cog3, Cog5, Col11a1, Col2a1, Coro1c, Coro2b,
Cox10, Cpeb1, Cpsf7, Creb1, Creb3l2, Cryab, Crym, Csnk1d, Csrnp1, Cstdc1, Ctdp1, Ctdsp1, Ctdspl, Ctnna1, Ctnnd1, Cttn, Cul5, Cxadr, Cygb, Cyrib, Daam1, Dab1, Dab2ip, Dazap2, Dbc1,
Dbx1, Dcaf10, Dchs1, Dclre1b, Dcun1d1, Dcun1d3, Dcx, Ddah1, Ddhd1, Ddx3x, Defb6, Dennd2c, Dennd5b, Denr, Deptor, Derl2, Dgcr2, Dgkh, Dgkk, Dhcr24, Dipk2a, Disp2, Dixdc1, Dlat, Dmrt3,
Dmxl1, Dnai7, Dnajb8, Dnajc25, Dnajc7, Dnd1, Dnmt3a, Dock1, Dock4, Dock9, Dok4, Dpp8, Dpy19l3, Dpysl5, Dscam, Dtx4, Dus2, Dynll1, E2f5, Ear6, Ebf3, Echdc1, Edem1, Ednrb, Eea1,
Efnb2, Egln1, Egln3, Eif4ebp2, Eif5, Elac2, Elavl1, Elavl2, Elavl4, Ell, Ell2, Eml5, Ep300, Epas1, Epb41l3, Epb41l4b, Epha3, Ephb1, Erc2, Ereg, Ergic1, Erlin1, Ern1, Ero1b, Erp44,
Esrrg, Esyt1, Etf1, Etl4, Etv3, Evi5, Evi5l, Exoc6b, Ezr, F13a1, Fabp5, Faf2, Fam131a, Fam167a, Fam168a, Fam43a, Fam53c, Fam78a, Fam81a, Fam91a1, Farp1, Fat3, Fbxo33, Fbxo41, Fbxo42,
Fbxw11, Fem1b, Fgf13, Fhl1, Fibcd1, Filip1, Flot2, Fmr1, Fndc3b, Fnta, Fosl2, Foxf2, Foxk2, Foxn4, Foxo1, Foxo3, Foxp2, Foxq1, Frem1, Frmd4a, Frmd5, Frmpd4, Frs2, Furin, Fut4,
Fut9, Fxr1, Fyco1, Fyn, Fyttd1, G6pc2, Gabpb2, Gabra2, Gad2, Galnt16, Galnt2, Galr1, Garnl3, Gbf1, Gca, Gcnt1, Gdnf, Gga2, Gid4, Git1, Git2, Glb1l, Gm2a, Gm6878, Gmfb,
Gnai3, Gnaq, Gnb2, Gng12, Gnl3l, Gorasp1, Gpc3, Gphn, Gpm6a, Gpm6b, Gpr101, Gpr137, Gpr158, Gpr21, Gpr22, Gpr85, Gprc5b, Grb2, Grhl2, Gria1, Grk6, Grm1, Gstm1, Gulp1, Gxylt1,
H6pd, Hacd2, Has2, Hbegf, Hbp1, Hc, Hdac7, Hdac9, Hecw2, Herpud1, Hes1, Hmgcr, Homer1, Hook3, Hoxa5, Hsd3b5, Hspa13, Hspa2, Htr2c, Htr4, Hycc2, Ids, Igbp1, Igf2bp1, Igsf11,
Il12a, Il22, Ilrun, Immt, Inava, Inpp5a, Insc, Insig2, Ipo11, Ipo9, Irf6, Irs1, Isl1, Itga3, Itgb1, Itm2a, Itpr1, Itpr2, Jade2, Jazf1, Jmjd1c, Jmjd6, Jph2, Kap, Kcna1,
Kcnc2, Kcnc3, Kcnh5, Kcnj14, Kcnk10, Kctd2, Kctd7, Kdelr1, Kdelr2, Kdm4a, Kdm6a, Khdc4, Klhdc10, Klhl18, Klhl2, Klhl7, Klhl8, Kmt2a, Kpna3, Kpnb1, Kras, Ktn1, L1cam, Lamc1, Lamp2,
Lats2, Lcor, Lcp1, Ldb1, Ldb2, Ldb3, Ldlrad4, Lgi1, Lhx3, Lims1, Lingo4, Lmnb2, Lmod1, Lmtk2, Lmtk3, Lnx2, Lpp, Lrch2, Lrig1, Lrp6, Lrrc28, Lrrc3, Lrrtm1, Lsm14a, Ltn1,
Luzp1, Mab21l2, Macir, Maco1, Magel2, Magi1, Magi3, Mak, Man1b1, Maoa, Map2k1, Map2k3, Map3k7, Mapk9, Mapre1, Mark3, Mbnl1, Mbnl2, Mcf2, Mcrip2, Mctp2, Mecom, Mecp2, Med1, Med12,
Med14, Mef2c, Mfap3, Mfhas1, Mfng, Mid2, Mindy1, Mitf, Mmp16, Mmp2, Mmp24, Mob1b, Morf4l1, Morf4l2, Mpp1, Mras, Msantd4, Msn, Mtch2, Mtm1, Mtmr12, Mtmr2, Mtmr3, Mtmr4, Mtor,
Muc20, Myadm, Myb, Myo19, Myo1c, Myo1d, Myocd, Myrip, N4bp1, Naa50, Nacc1, Nalcn, Nampt, Nanos1, Nat8l, Ncald, Ndn, Ndrg1, Neurod4, Nf1, Nhlh2, Nkap, Nlgn2, Nova1, Nox4,
Nptx1, Nptx2, Nr1d2, Nr3c1, Nrcam, Nrg1, Nrn1, Nrros, Nrxn1, Nsd3, Nsg1, Nts, Nuak1, Nudt13, Odf2, Ogt, Olfm1, Onecut2, Onecut3, Opcml, Or51ab3, Or51e2, Osbpl8, Ostm1, Otop3,
Ovol1, Oxr1, Oxsr1, Pafah1b1, Paip2, Pak1, Pan3, Papola, Pappa, Paqr8, Pard3b, Patz1, Pbx2, Pcca, Pcdh10, Pcdh15, Pcdh17, Pcdh8, Pclo, Pcmtd1, Pcnx1, Pcx, Pde1a, Pde7b, Pde8b,
Pdgfd, Pdgfra, Pdk2, Pdk4, Pef1, Pfn1, Pggt1b, Pgm1, Pgs1, Phaf1, Phf10, Phf13, Phf20l1, Phf21a, Phf21b, Phf6, Phf7, Phip, Phldb1, Phyhipl, Pik3c2a, Pik3ca, Pik3r1, Pithd1, Plagl1,
Plch1, Plcl2, Plekhh2, Plekhm1, Plod2, Plod3, Plpbp, Plpp5, Plppr4, Plscr3, Pmepa1, Pnpla8, Polr3f, Polr3g, Pou4f1, Ppfibp1, Ppil1, Ppm1f, Ppm1k, Ppp1r11, Ppp1r12a, Ppp1r12c, Ppp1r9b, Ppp3r1, Ppp4r2,
Ppp4r3a, Ppp6r1, Prdm16, Prkacb, Prkar1a, Prkce, Prlr, Prpf4b, Prrg3, Prrt3, Prrx1, Prtg, Ptger3, Ptgr3, Pth, Ptp4a1, Ptpn1, Ptpn20, Ptpn9, Pxmp2, Pygo2, Qki, Rab23, Rab27a, Rab2a,
Rab34, Rab35, Rab3c, Rab40b, Rab6b, Rab8b, Rab9, Rac1, Rad23b, Rap1gap2, Rap2b, Rapgef4, Rarg, Rasa1, Rasa2, Rassf2, Rassf8, Rbm25, Rcc2, Rchy1, Rcor1, Rdx, Reck, Reep1, Rell1,
Reps2, Rere, Ret, Retreg1, Rev1, Rgs13, Rgs17, Rgs2, Rhob, Rhobtb1, Rhpn2, Rictor, Rimkla, Riox1, Rnf112, Rnf130, Rnf139, Rnf144a, Rnf152, Rnf183, Rnf208, Rnf34, Rps6ka6, Rsf1, Rufy1,
Rundc3b, Rwdd4a, Ryk, Samd12, Samtor, Sap130, Scai, Scamp3, Scn1a, Scn2a, Scn3a, Scn8a, Scn9a, Scrt1, Scyl3, Sdc2, Sdf2l1, Sec62, Secisbp2l, Selenoi, Sema6a, Septin11, Septin8, Serpinb2, Sertad4,
Setd7, Sfxn5, Sgk3, Sh2d1a, Sh3bgrl2, Sh3bgrl3, Sh3bp5, Sh3kbp1, Sh3pxd2b, Shc1, Shc4, Shisal2b, Shroom2, Sik1, Sinhcaf, Siral2, Slain2, Slc10a3, Slc10a7, Slc12a5, Slc12a6, Slc16a13, Slc16a9, Slc18a3, Slc1a1,
Slc1a2, Slc20a1, Slc22a23, Slc22a5, Slc25a1, Slc25a20, Slc25a25, Slc25a42, Slc25a44, Slc25a51, Slc2a13, Slc2a6, Slc33a1, Slc35a1, Slc35a2, Slc35c1, Slc35e4, Slc35g1, Slc38a4, Slc39a1, Slc39a10, Slc39a9, Slc43a2, Slc44a2, Slc4a8,
Slc50a1, Slc61a1, Slc6a9, Slc7a14, Slc7a8, Slco3a1, Slco4c1, Slf2, Smad7, Smcr8, Snai2, Snap23, Snx13, Snx16, Snx17, Snx30, Snx4, Socs7, Sort1, Sos1, Sox5, Sox6, Sp1, Sp3, Spata2l,
Spatc1l, Spats2l, Spen, Spin1, Spon1, Spsb1, Srgap1, Ssc4d, Ssu2, St3gal2, St3gal3, St6galnac3, St7, St7l, St8sia3, St8sia6, Stag1, Stard7, Stc1, Stk17b, Stk35, Stk36, Stmn2, Stmnd1, Stoml1,
Stx17, Stx5a, Stxbp5, Sun2, Svil, Syne2, Synj2, Syt9, Tab1, Tab3, Tac1, Tacc1, Taf15, Taf4, Taf4b, Taok1, Taok2, Tapt1, Tardbp, Tax1bp3, Tbc1d22b, Tbr1, Tbx1, Tbx15, Tcf4,
Tcf7l2, Tead4, Tectb, Tenm4, Terb1, Terf2, Tes, Tfap2b, Tgfb2, Tgfbi, Tgfbr1, Tgif2, Thap12, Thoc2, Tiam1, Timcc, Tln1, Tm9sf4, Tmbim6, Tmem115, Tmem127, Tmem145, Tmem163, Tmem167b, Tmem169,
Tmem178b, Tmem198, Tmem50b, Tmem86a, Tmx1, Tmx4, Tnik, Tnip3, Tnrc6a, Tnrc6b, Tns3, Topors, Tox3, Tpd52, Tpm1, Tpm2, Tpm3, Trabd2b, Trib3, Trim37, Trim39, Trim46, Trp53bp1, Trp53inp1, Trp53inp2,
Tsc22d3, Tshz1, Tsku, Tspan14, Tspan9, Ttbk2, Ttyh3, Tut4, Ube2g1, Ube2k, Ube2l3, Ube2q2, Ubn2, Uck2, Ugt8a, Uimc1, Unc13c, Unkl, Usf3, Vamp3, Vat1, Vat1l, Vcl, Vps26a, Vps26b,
Wdr47, Wdr82, Whr1, Wipf1, Wipi2, Wnk1, Xiap, Xkr4, Xpot, Yes1, Yipf4, Ywhae, Ywhag, Zbtb37, Zbtb41, Zbtb7a, Zcchc14, Zcchc3, Zdhhc20, Zdhhc5, Zdhhc6, Zeb1, Zer1, Zfand5, Zfc3h1,
Zfhx4, Zfp287, Zfp36l1, Zfp449, Zfp511, Zfp532, Zfp592, Zfp593, Zfp606, Zfp697, Zfp704, Zhx1, Zhx2, Zic2, Zic3, Zkscan17, Znrf1
